negative regulation of autophagic cell death (GO:1904093)
Homo sapiens, miEAA, GO Annotations indirect mature

microRNAs (9):
- hsa-miR-129-5p
- hsa-miR-3127-5p
- hsa-miR-335-5p
- hsa-miR-34a-5p
- hsa-miR-3918
- hsa-miR-4446-3p
- hsa-miR-4656
- hsa-miR-4680-3p
- hsa-miR-6885-3p
